Disease: Giant Cell Arteritis
Species: Homo sapiens
Database: DisGeNET, all sources
UMLS: C0039483
Class: Disease or Syndrome

Score 0.3 or more (1):
PTPN22

Score 0.1 to 0.3 (4):
HLA-DRB1, IFNG, IL6, SMUG1

Score below 0.1, mostly text-mined (255):
CRP, TNF, GCA, RBM45, TLR4, ICAM1, IL10, ESR1, MMP2, MMP9, TP53, HLA-DQA1, IL17A, CCL5, PLCE1, ACR, CD68, CCR5, CTNNB1, IL6R, MTHFR, NOS3, CCL2, IL32, IL23A,
FASLG, CD40, CDKN2A, EDN1, ESR2, HLA-B, IFNA1, IFNA13, IL1B, IL4, MMP3, MT-CO2, PDCD1, PTGS2, TGFB1, TGFBR1, TGFBR2, VEGFA, TNFSF13B, RASSF1, CD274, IL33, HT, MTCO2P12, ACHE,
ACTB, JAG1, ALB, AKR1B1, ANGPT1, ANGPT2, ANXA1, FAS, CCND1, BLK, CAV1, CD6, CD40LG, CDKN1A, CDKN2D, CDS1, CCR6, CRH, CSF2, CSF3, CSK, CTLA4, CX3CR1, DAP, GADD45A,
DNMT3B, ECE1, EDNRB, EGFR, ELN, ERBB2, ERCC5, F9, FCGR2A, FCGR2B, FCGR3A, FCGR3B, FCN2, FGF2, FGF13, FOLR2, GALNT2, GCHFR, CXCR3, GYPA, HIF1A, HLA-DQB1, HLA-DRB3, IFNGR1, CCN1,
IKBKB, IL1A, IL1RN, IL2, IL2RA, IL3, CXCL8, IL9, IL12A, IL12RB2, CXCL10, IRAK1, IRF5, ITGA2B, ITGAM, ITGB3, KRT15, RPSA, LMNA, LTB, SMAD4, MBL2, SMCP, MDM2, MECP2,
MFGE8, MIF, MMP12, MNAT1, MPO, MSMB, MST1, MTRR, MX1, GADD45B, NEDD4, NFKB1, NOS2, PEBP1, PRKN, PCNA, PIK3C3, PIK3CA, PIK3CB, PIK3CD, PIK3CG, PLA2G1B, PLA2G2A, PLCL1, PLG,
MAPK1, MAPK8, PSMD7, PTEN, PTX3, REG1A, RHCE, RPL17, S100A8, S100A9, CXCL11, CX3CL1, SELE, SHMT1, HLTF, SNCA, STAT1, STAT4, TAFAZZIN, TERT, TNFAIP3, TP53BP1, TP73, TRAF1, TRAF6,
TYMS, VCAM1, XRCC1, XRCC2, XRCC3, CXCR4, SEMA3B, CCDC6, PLA2G6, TP63, TNFSF13, TNFRSF11A, CDK5R1, MBD4, P4HA2, IL33R, ARHGEF2, CD83, SPATA2, RABEPK, LANCL1, ANP32B, TSBP1, CD226, GADD45G,
EBNA1BP2, FAF1, KLRK1, POU2F3, WWTR1, DKK3, IL37, SETD2, IL21R, IL22, MBL3P, WWOX, IL17D, BANK1, MOCOS, MEG3, ZC4H2, MYDGF, SLC12A9, IL21, SLC25A19, MUL1, COL18A1, FIP1L1, ARHGAP24,
RASSF5, FAM167A, TMPRSS13, LMLN, CDCA5, IL23R, CBLL2, RASSF6, IL27, ARMH1, IL31, MIR141, MIR203A, MIR22, MIR135B, MIR146B, MIR628, CCR2, MIR770, HOTAIR, CD24, MIR3196, MICA, RPL17-C18orf32, KLRC4-KLRK1,
EPIST, MIR6872, UPK3B, H3P13, H3P28
